# G24954UD

Organism: Homo sapiens
Source: Harmonizome dataset GlyGen Glycosylated Proteins
Set type: glycan
Association: protein-ligand (chemical) associations curated from protein association studies
Measurement: association by literature curation

Genes (38):
ACE2, AMBP, ASPH, ASPN, BGN, CD59, CFHR5, CLU, CTSC, DCN, F13B, F2, FMOD, FN1, GPLD1, IGHE, IL1RAP, ITIH4, KLK3, LAMP1, LRG1, LRP1, LUM, MASP1, MGMT,
OLFML3, PIGR, PON1, POR, PTGDS, PTGFRN, RPN2, SERPIND1, SGCG, SSR1, ST3GAL6, UGT8, VTN

Link: https://glygen.org/glycan/G24954UD
